Organism: Homo sapiens
Source: Rat Genome Database disease ontology annotations
Evidence codes: EXP inferred from experiment

Genes annotated directly (1):
- HNF1B (HNF1 homeobox B): EXP from CTD PMID:39887605

Disease: tenosynovial giant cell tumor
A tumor arising in the SYNOVIAL MEMBRANE; SYNOVIAL BURSA; or TENDON sheath. It is characterized by OSTEOCLAST-like GIANT CELLS; FOAM CELLS; pigmented HEMOSIDERIN-laden MACROPHAGES and inflammatory infiltrate. It is classified either as diffuse or localized tenosynovitis.
Identifier: DOID:314
Synonyms: fibrous histiocytoma of tendon sheath; giant cell tumor of tendon sheath; giant cell tumor of tenosynovium; giant cell tumour of tendon sheath; Giant cell tumour of Tenosynovium; Localized Giant Cell Tumor of the Tendon Sheath
Parent terms: is a benign giant cell tumor; is a synovitis; is a tendinitis
